HP_TRIANGULAR_FACE
Homo sapiens, MSigDB 2026.2.Hs, Human Phenotype Ontology

Triangular face. Facial contour, as viewed from the front, triangular in shape, with breadth at the temples and tapering to a narrow chin. [https://orcid.org/0000-0002-9602-2321, PMID:19125436, PMID:21166787, PMID:30515601]

Exact source: HP:0000325

Members (190):
ADGRG6, AGPAT2, ALDH18A1, ALG12, ANKRD11, ANKRD17, AP1S2, ARX, ATP6V1A, ATP6V1E1, B9D1, BMP1, BPTF, BRAF, BRPF1, BSCL2, BSND, BUB1, BUB1B, BUB3, BUD13, CAV1, CBL, CCDC8, CDC6,
CDK10, CDKN1C, CEP57, CLCNKA, CLCNKB, COL1A1, COL1A2, CTCF, CUL7, DCAF17, DHRS3, DONSON, EBF3, ELFN1, ELN, EMC10, EPG5, ERCC6, ERI1, ESAM, FANCC, FANCI, FBLN5, FBN1, FBXO11,
FBXO22, FILIP1, FKBP10, FLCN, FLNA, FOCAD, FRA10AC1, GBA1, GJA5, GJA8, GMPPA, GRB10, H19, H4C5, HERC1, HMGA2, HS6ST2, HUWE1, IFITM5, IGF1R, IGF2, INTS11, JAG1, JARID2, KAT6A,
KCNJ1, KCNJ2, KCNJ5, KDM6B, KRAS, LARP7, LEMD2, LEMD3, LZTR1, MAFB, MAP2K1, MAP2K2, MAU2, MCTP2, MED12, MED12L, MED13L, MED16, MRAS, MSL2, MTX2, MVK, MYCN, MYH3, MYOD1,
NALCN, NECTIN1, NFIX, NONO, NOTCH2, NRAS, NSD1, OBSL1, ORC6, PAPPA2, PAX7, PEX1, PEX13, PEX14, PEX19, PIEZO2, PIK3R1, PLAG1, PLOD2, POC1A, POLR3A, PPFIA3, PPIB, PPP2R5D, PQBP1,
PRKG2, PRPS1, PSMD12, PTBP1, PTF1A, PTPN11, PUS7, PYCR1, PYCR2, RAF1, RAI1, RAP1GDS1, RASA2, RERE, RIT1, RNU4-2, RPL17, RRAS, RRAS2, SCARF2, SCUBE3, SEC24D, SEC31A, SEC61A1, SERPINH1,
SETD5, SIN3A, SLC25A24, SLC45A1, SMARCA2, SMARCAL1, SMC1A, SMC5, SOS1, SOS2, SOX6, SPOP, SPOUT1, SPRED1, SPRED2, SPRTN, SRCAP, STAG2, SUPT7L, SYNGAP1, TALDO1, TAOK1, TBX2, TMEM94, TNNI2,
TNNT3, TNRC6B, TOMM7, TRIM37, TRIP13, TRMT5, TRPS1, UGGT1, UNC80, WDR83OS, XRCC4, YWHAZ, ZMYM2, ZNF148, ZNF699
